Natural killer cell, Bile duct, Cholangiocarcinoma
Homo sapiens, CellMarker 2.0

Cell Ontology: CL:0000623
Papers: PNOC Expressed by B Cells in Cholangiocarcinoma Was Survival Related and LAIR2 Could Be a T Cell Exhaustion Biomarker in Tumor Microenvironment: Characterization of Immune Microenvironment Combining Single-Cell and Bulk Sequencing Technology. Frontiers in immunology 2021 (PMID 33841428)
Tissue: Bile duct
Condition: Cholangiocarcinoma

Marker genes (2):
- CD3D (CD3 delta subunit of T-cell receptor complex): experiment (PMID 33841428)
- CD7 (CD7 molecule): experiment (PMID 33841428)
